2-aminoethoxydiphenyl borate
Homo sapiens, Harmonizome dataset CTD Gene-Chemical Interactions

Link: http://ctdbase.org/detail.go?type=chem&acc=C109986
Set type: chemical
Association: gene-chemical associations by manual literature curation
Measurement: association by literature curation

Genes (35):
- ACTA2 (actin alpha 2, smooth muscle)
- AKT1 (AKT serine/threonine kinase 1)
- CAMK2A (calcium/calmodulin dependent protein kinase II alpha)
- CASP12 (caspase 12 (gene/pseudogene))
- CASP3 (caspase 3)
- CASR (calcium sensing receptor)
- CCL1 (C-C motif chemokine ligand 1)
- CCND1 (cyclin D1)
- CDK4 (cyclin dependent kinase 4)
- CHRM1 (cholinergic receptor muscarinic 1)
- COL1A1 (collagen type I alpha 1 chain)
- CREB1 (cAMP responsive element binding protein 1)
- CXCL8 (C-X-C motif chemokine ligand 8)
- CXCR2 (C-X-C motif chemokine receptor 2)
- CYP1A1 (cytochrome P450 family 1 subfamily A member 1)
- EDN1 (endothelin 1)
- EDN3 (endothelin 3)
- EDNRB (endothelin receptor type B)
- GRM1 (glutamate metabotropic receptor 1)
- ITPR2 (inositol 1,4,5-trisphosphate receptor type 2)
- LEP (leptin)
- MAPK1 (mitogen-activated protein kinase 1)
- MAPK3 (mitogen-activated protein kinase 3)
- NOS1 (nitric oxide synthase 1)
- NOS3 (nitric oxide synthase 3)
- PCNA (proliferating cell nuclear antigen)
- PDGFB (platelet derived growth factor subunit B)
- RPS6KB1 (ribosomal protein S6 kinase B1)
- TGFB1 (transforming growth factor beta 1)
- TRPC4 (transient receptor potential cation channel subfamily C member 4)
- TRPC5 (transient receptor potential cation channel subfamily C member 5)
- TRPM7 (transient receptor potential cation channel subfamily M member 7)
- TRPV1 (transient receptor potential cation channel subfamily V member 1)
- TRPV2 (transient receptor potential cation channel subfamily V member 2)
- TRPV3 (transient receptor potential cation channel subfamily V member 3)
